decreased CD103-positive CD11b-low dendritic cell number
Mus musculus, Mouse Genome Informatics, Mammalian Phenotype annotations of single-gene genotypes

reduction in the number of CD11b-low dendritic cells expressing CD103, a marker of tissue residency

Identifier: MP:0013655
Parent terms: is a decreased dendritic cell number; is a abnormal CD103-positive CD11b-low dendritic cell number

Genes whose perturbation gives this phenotype (2):
- Ccr7 (C-C motif chemokine receptor 7): Ccr7<tm1Rfor>/Ccr7<tm1Rfor> PMID:23168837
- Flt3l (FMS-like tyrosine kinase 3 ligand): Flt3l<tm1Imx>/Flt3l<tm1Imx> PMID:23168837
